Gene list: PMC6547541-13059 2019 1713 MOESM2 ESM.xlsx-PageRank DN-Unnamed 33
Species: Homo sapiens
Database: Enrichr library Rummagene signatures
Study: PMC6547541
Set type: gene sets mined from supplementary tables of open-access papers
Resource: https://rummagene.com/

Labelled down (209):
BUD23 CEBPA CEBPG CILK1 CTNNBIP1 DAPK3 E2F1 EGFR EGLN2 EIF2AK3 EIF4G1 ELP1 EP300 ERP29 ESR1 ETS1 F2 FBXW11 FGF10 FKBP8 FZD5 G6PC1 GREM2 H2AC4 H2AC8
HAMP HCFC1 HES6 HINT1 HMG20B HMGA1 HNRNPA0 HNRNPAB HNRNPR HSBP1 HSF1 IGF2 ILK INPPL1 IRAK1 IRF5 IRF7 JUN KANK2 KDM6A KLF6 LEPR LGR4 LMNA LSM14A
LTF MACC1 MAML1 MAP3K5 MAVS MBTD1 MECP2 MED1 MED12 MED15 MED25 MEGF8 MET MICAL2 MKNK1 MKNK2 MNAT1 MNDA MNT MORF4L1 MRTFA MTA1 MTA2 MTG1 MYBBP1A
NCOA2 NEDD4L NFKB2 NFKBIB NFYC NKX6-1 NME1-NME2 NME2 NME2P1 NOP2 NOS1 NPAS2 NPNT NR2F2 NR5A2 NUP85 ONECUT1 ORC1 OTUD7B P2RY1 PAWR PBX1 PCK1 PDPK1 PDPK2P
PIM1 PINK1 PIWIL2 PKIG PLA2G10 PLA2G1B POFUT1 POLD1 POLDIP3 PPRC1 PRCC PRDM16 PRKD2 PRKDC PROX1 PSMB10 PTGES2 PTK2B PTPA PTPN22 PYHIN1 RAB27A RAF1 RB1CC1 RBM14
RBM14-RBM4 RBPJ RBX1 REL RGS2 RHOG RLIM RNF25 RNF40 RNF41 RNH1 RPL39 RPL7 RPL9 RPS2 RUVBL2 S1PR1 SAFB2 SATB1 SCAP SCYL1 SETD1B SFPQ SIRT6 SIRT7
SIX3 SLC9A1 SMAD6 SMARCA2 SMARCB1 SMARCD1 SMARCD3 SMO SNAPC5 SORBS3 SPRED2 SRPK1 SSB STAT1 STRAP SUB1 SUPT5H TADA3 TAF11 TAF15 TAF8 TARBP2 TCEA3 TCF3 TCF7L1
TET2 TFAM TFE3 TGIF2 TICAM1 TNFRSF1B TNIP2 TOP1 TP53INP1 TRABD TRAF7 TRIM24 TRIM38 TRIM62 TRIM8 TSPAN8 U2AF2 UBAP2 VARS2 VTN WDR5 WWC1 YAP1 ZBTB3 ZFHX3
ZFP36 ZNF362 ZNF420 ZNF444 ZNF655 ZNF704 ZNF768 ZNF880 ZSCAN21
